Transcription factor: TBX19 (T-box transcription factor 19)
Species: Homo sapiens
Database: ChEA3 tissue library, circulatory
Content: genes co-expressed with the factor in samples of this tissue

Co-expressed genes (300):
TRGV10, RP11-402J7.2, CTLA4, AMZ2P2, CLEC4A, PDCD1, MRPL37P1, RP11-262M14.2, CTSG, RP5-1053E7.2, HLA-DRB2, RP13-483F6.2, RP11-439K3.4, RP11-569A2.2, CD7, RP11-249C24.12, RP11-183C12.1, PABPC1P3, CYP2D7, TNFRSF18, FPR2, HPGDS, RP11-254B13.4, TSPAN32, RP3-323K23.3,
TRAJ53, AF277315.13, ALK, TAGAP, TBCAP3, AC104843.4, RP3-437C15.1, RP11-328L11.1, S100A8, ZNF165, CRIP1P4, HIF1AP1, HSPE1P18, CLECL1, RP11-77K12.7, CH17-262O2.2, FXYD7, CXorf65, TRAV13-1, TRAJ26, AC011816.1, ATP13A5, H2BW2, AC090154.1, IPMKP1,
OR5K2, FAM209B, RP11-829H16.5, HPCAL4, AC254995.1, AC010150.1, SUMO1P1, TRBV14, RP3-403A15.1, APOOP5, IL27, CD1C, RP11-640N20.1, RP11-307O1.1, RAD1P2, RFPL2, TRAV26-1, RP11-537I16.2, RP11-454H13.1, CCNT2P1, RP11-161H23.8, EIF1P4, RP11-164N20.2, RP11-490K7.4, KRASP1,
RPL30P1, AC087651.2, KRTCAP3, NSRP1P1, KB-1410C5.4, OFD1P13Y, PABPC1P5, AC105052.1, RP11-496H1.1, C10orf143, EIF1P5, RP11-478C6.4, H2BW1, RP11-767N6.2, AC073551.1, CYCSP55, SMPD4P1, TRGV3, CYP2F1, PRKCQ, RP4-539M6.18, SH2D1A, MYL11, AL353898.1, CTD-3141N22.1,
RP11-108B14.4, RP11-178C3.6, CCL15, ABHD17AP3, CTD-2017D15.1, FGF21, AKR1C7P, ARSF, RP11-187E13.3, RP11-511B7.1, ZNF101P2, ABCG5, CCT4P2, RP11-577H5.1, RPL7AP12, RPS29P13, RPL38P4, RP11-356M17.1, AC208162.1, AC225828.1, AC254847.1, OR8S1, RP11-753C18.8, RP11-209A2.1, RP11-216N21.1,
CELA2A, FCER1A, RP11-497K15.1, FMO4, FAAH2, AC006445.6, NIPA2P2, CRIP1P2, CCL19, RP11-270C12.3, RP11-206L10.8, RP11-91I11.1, C9orf50, NDUFB4P9, IGSF22, PPIAP20, AF165138.7, XXBAC-BCX105G6.12, RP11-504P24.5, PINLYP, APOC2, RP11-344N17.11, RPL29P25, AL355480.3, OR10AE3P,
RP11-686D22.6, RP11-666A8.11, CYCSP46, RPL21P40, CTC-559E9.6, EEF1A1P39, RPL23AP58, BCRP3, CTA-242H14.1, USP9YP3, LSM3P3, RP4-612B18.3, OTOG, TRAF6P1, TMEM210, RP11-122C5.2, ELOCP32, RP11-259P15.1, RP11-25H11.1, COX4I1P2, RP11-23J18.1, AL138479.3, RFX4, NPIPA3, RP11-451M19.2,
RP11-654E17.2, SMIM1, SNRPGP1, CDC42P6, UBBP3, BICDL1, ADGRG4, RP11-490D19.8, RP11-365O16.1, FRG1KP, RP4-736I12.1, MRPS21P3, RP11-104C4.6, RPL21P107, RAC1P1, GPR171, PTPN6, HLA-DRB8, CFAP52, HNRNPA1P3, LYLDT1, RPL35AP19, RP11-502F1.2, AC006445.7, PAX3,
LGALS2, SLC6A11, RPL36AP6, MIA2, RP11-436J20.1, RPL12P30, SEPTIN7P3, ZNF57, VWA7, CTC-463N11.1, TIMM17BP1, MYO1G, AC096649.1, RP11-288H12.3, SIRPB3P, AC005086.1, RP11-364B6.2, BEST2, MICOS10P2, TRGV2, RP11-144C15.1, RP3-481F12.1, ALG10, AIPL1, RP11-321A17.3,
IPO7P1, RPS8P6, RPL35P9, CTB-31N19.4, GZMM, CTD-2651B20.5, TRGVB, RPS3AP1, HSD17B7P2, RPL21P136, RP11-157F20.1, RPS26P34, RPL5P20, TMEM52B, KBTBD8, SLC25A41, ARMC8P1, CTB-88F18.3, CTD-2182N23.1, CYP4F30P, RP11-112N19.1, RP11-446E24.4, ZNF8-ERVK3-1, RPL31P59, RP11-193F5.4,
TIGIT, FLACC1, DYNLL1P6, RP11-631M6.2, ZNF14, RP5-994D16.12, COX7CP1, LTB, FAM153A, RP5-890O15.3, RP11-255I10.1, DOK2, ADA, RPSAP50, LPAL2, RP3-399J4.2, ZDHHC4P1, CXCR3, SPTLC1P5, GTF2IRD1P1, AC005517.3, ITGB7, EIF1P3, RP11-66N5.2, CCDC77,
RP11-641C17.1, OR1J1, AC093106.4, ARMH1, AC098828.3, RP3-522D1.2, RP11-175I6.1, CFHR3, SNX31, RP11-959I15.1, RP11-485C11.1, TRAV12-3, GOLGA8IP, TRAV18, IMMP1L, RP13-824C8.2, TP53AIP1, AC015977.5, CASP16P, DMRT1, XX-CR54.1, RP11-90H3.2, AC108925.1, YWHAZP6, SLC52A1
